GO term: ditrans,polycis-polyprenyl diphosphate synthase [(2E,6E)-farnesyl diphosphate specific] activity
Species: Arabidopsis thaliana
Database: Gene Ontology annotations
Description: Catalysis of the reaction: (2E,6E)-farnesyl diphosphate + n isopentenyl diphosphate = a di-trans,poly-cis-polyprenyl diphosphate + n diphosphate.
Identifier: GO:0045547
Synonyms: dehydrodolichyl diphosphate synthase activity
Parent terms: is a prenyl diphosphate synthase activity
Aspect: molecular function
Evidence codes: IBA biological aspect of ancestor; IDA direct assay; IEA electronic annotation; IGI genetic interaction

Genes annotated directly (2):
- LEW1 (Undecaprenyl pyrophosphate synthetase family protein): enables, IDA PMID:18612099; IEA
- CPT (cis-prenyltransferase): enables, IGI with CPT, SGD:S000000206 PMID:10908715; IGI with SGD:S000000206 PMID:31370240; IEA

Genes annotated directly: contributes to, IBA (8):
AT2G23400, AT5G58784, cPT1, cPT4, cPT5, cPT6, cPT8, cPT9
